Organism: Sus scrofa
Source: Gene Ontology annotations
Aspect: molecular function
Evidence codes: IBA biological aspect of ancestor; IEA electronic annotation

Genes annotated directly (6):
- AOX1 (aldehyde oxidase 1): enables, IEA
- GPHN (gephyrin): enables, IEA
- MTARC1 (mitochondrial amidoxime reducing component 1): enables, IBA; IEA
- MTARC2 (mitochondrial amidoxime reducing component 2): enables, IBA
- SUOX (sulfite oxidase): enables, IBA
- XDH (xanthine dehydrogenase): enables, IEA

GO term: molybdopterin cofactor binding
Binding to a molybdopterin cofactor (Moco), essential for the catalytic activity of some enzymes, e.g. sulfite oxidase, xanthine dehydrogenase, and aldehyde oxidase. The cofactor consists of a mononuclear molybdenum (Mo-molybdopterin) or tungsten ion (W-molybdopterin) coordinated by one or two molybdopterin ligands.
Identifier: GO:0043546
Synonyms: Moco binding
Parent terms: is a binding
